Organism: Homo sapiens
Source: DisGeNET, all sources
Class: Congenital Abnormality

Score 0.1 to 0.3 (22):
- FGFR3 (fibroblast growth factor receptor 3)
- FLNB (filamin B)
- ATP7A (ATPase copper transporting alpha)
- BMPR1B (bone morphogenetic protein receptor type 1B)
- FBLN1 (fibulin 1)
- FLNA (filamin A)
- GLI3 (GLI family zinc finger 3)
- MYH3 (myosin heavy chain 3)
- POR (cytochrome p450 oxidoreductase)
- MAP3K7 (mitogen-activated protein kinase kinase kinase 7)
- TNNI2 (troponin I2, fast skeletal type)
- TNNT3 (troponin T3, fast skeletal type)
- TPM2 (tropomyosin 2)
- MKKS (MKKS centrosomal shuttling protein)
- GDF5 (growth differentiation factor 5)
- OFD1 (OFD1 centriole and centriolar satellite protein)
- NOG (noggin)
- CHSY1 (chondroitin sulfate synthase 1)
- SMOC1 (SPARC related modular calcium binding 1)
- LMBR1 (limb development membrane protein 1)
- NALCN (sodium leak channel, non-selective)
- GDF6 (growth differentiation factor 6)

Disease: Tarsal Coalition
UMLS: C0265654
